forebrain neural plate
Danio rerio, FishEnrichr library Phenotype GeneRIF

Set type: genes linked to the term through PubMed papers that mention both

Genes (15):
htt, lhx9, zic2b, alcamb, emx3, tcf7l1a, lgr4, vsx1, lgr6, lhx2b, foxg1a, shha, pax6a, zic2a, six3a
